Gene list: ANAPC2
Species: Homo sapiens
Database: Harmonizome dataset NURSA Protein-Protein Interactions
Description: anaphase promoting complex subunit 2. A large protein complex, termed the anaphase-promoting complex (APC), or the cyclosome, promotes metaphase-anaphase transition by ubiquitinating its specific substrates such as mitotic cyclins and anaphase inhibitor, which are subsequently degraded by the 26S proteasome. Biochemical studies have shown that the vertebrate APC contains eight subunits. The composition of the APC is highly conserved in organisms from yeast to humans. The product of this gene is a component of the complex and shares sequence similarity with a recently identified family of proteins called cullins, which may also be involved in ubiquitin-mediated degradation. [provided by RefSeq, Jul 2008] (NCBI Entrez Gene Database, 29882)
Link: http://www.ncbi.nlm.nih.gov/gene/29882
Set type: interacting protein
Association: protein-protein associations by co-occurrence of proteins in complexes recovered using IP-MS
Measurement: protein complex by immuno-precipitation followed by mass spectrometry

Genes (9):
CDC27, CDC16, ANAPC1, ANAPC7, ANAPC5, CDC23, ANAPC4, RBBP5, ASH2L
